Organism: Danio rerio
Source: Gene Ontology annotations
Aspect: biological process
Evidence codes: IBA biological aspect of ancestor; ISS sequence or structural similarity

Genes annotated directly (3):
- lrrc4.1 (leucine rich repeat containing 4.1): involved in, IBA
- lrrc4.2 (leucine rich repeat containing 4.2): involved in, IBA
- clstn3 (calsyntenin 3): involved in, ISS

Further genes annotated to more specific terms (4):
nrxn1a nrxn3a nrxn1b nrxn3b

GO term: excitatory synapse assembly
The aggregation, arrangement and bonding together of a set of components to form an excitatory synapse.
Identifier: GO:1904861
Synonyms: excitatory synapse formation
Parent terms: is a synapse assembly
Child terms with annotated genes: postsynaptic density assembly (4)
